Organism: Homo sapiens
Source: miEAA, NPInter mature

microRNAs (3):
- hsa-miR-106a-3p
- hsa-miR-27b-3p
- hsa-miR-425-5p

microRNA set: AC005562.1
